Organism: Homo sapiens
Source: Rat Genome Database disease ontology annotations
Evidence codes: IAGP association of genotype and phenotype

Genes annotated directly (1):
- PIK3R1 (phosphoinositide-3-kinase regulatory subunit 1): IAGP from ClinVar; IAGP from OMIM; IAGP from ClinVar PMID:10768093; 11 more

Disease: agammaglobulinemia 7
An agammaglobulinemia that has material basis in homozygous mutation in the PIK3R1 gene on chromosome 5q13.
Identifier: DOID:0081139
Synonyms: Agammaglobulinemia 7, Autosomal Recessive; AGAMMAGLOBULINEMIA, AUTOSOMAL RECESSIVE, DUE TO PIK3R1 DEFECT; AGM7
Parent terms: is a autosomal recessive disease; is a agammaglobulinemia
